GO term: insulin-responsive compartment
Species: Mus musculus
Database: Gene Ontology annotations
Description: A small membrane-bounded vesicle that releases its contents by exocytosis in response to insulin stimulation; the contents are enriched in GLUT4, IRAP and VAMP2.
Identifier: GO:0032593
Synonyms: GLUT4 storage compartment
Parent terms: is a secretory granule
Aspect: cellular component
Evidence codes: IBA biological aspect of ancestor; IDA direct assay; IEA electronic annotation; ISO sequence orthology; ISS sequence or structural similarity

Genes annotated directly (11):
- Rab4a (RAB4A, member RAS oncogene family): is active in, IBA | located in, ISO
- Dennd4c (DENN domain containing 4C): located in, IDA PMID:21454697
- Akt2 (Akt serine/threonine kinase 2): located in, ISO
- Lnpep (leucyl/cystinyl aminopeptidase): located in, ISO
- Rab13 (RAB13, member RAS oncogene family): located in, ISS; ISO
- Slc2a4 (solute carrier family 2 (facilitated glucose transporter), member 4): located in, IDA PMID:12490950; IDA (part of adipocyte) PMID:18227281; IDA PMID:21907143; ISO; 1 more
- Epha5 (Eph receptor A5): located in, IDA PMID:17448994
- Rab4b (RAB4B, member RAS oncogene family): is active in, IBA | located in, IEA; ISO
- Myo5a (myosin VA): located in, IDA PMID:22908308
- Rab10 (RAB10, member RAS oncogene family): located in, ISS; IEA; ISO
- Lrp1 (low density lipoprotein receptor-related protein 1): located in, ISO

Shown not to apply (1):
- Pikfyve (phosphoinositide kinase, FYVE type zinc finger containing): located in, IDA PMID:11112776
